Gene set: faslg
Organism: Homo sapiens
Source: Harmonizome dataset GeneRIF Biological Term Annotations
Set type: biological term
Association: gene-biological term associations from literature-supported statements describing functions of genes
Measurement: association by literature curation
Fas ligand (TNF superfamily, member 6). This gene is a member of the tumor necrosis factor superfamily. The primary function of the encoded transmembrane protein is the induction of apoptosis triggered by binding to FAS. The FAS/FASLG signaling pathway is essential for immune system regulation, including activation-induced cell death (AICD) of T cells and cytotoxic T lymphocyte induced cell death. It has also been implicated in the progression of several cancers. Defects in this gene may be related to some cases of systemic lupus erythematosus (SLE). Alternatively spliced transcript variants have been described. [provided by RefSeq, Nov 2014] (NCBI Entrez Gene Database, 356)

Genes (2):
- FAS (Fas cell surface death receptor)
- FASLG (Fas ligand)
